box H/ACA sno(s)RNA 3'-end processing
Xenopus tropicalis, Gene Ontology annotations

Any process involved in forming the mature 3' end of a box H/ACA RNA molecule.

Identifier: GO:0000495
Synonyms: box H/ACA RNA 3' end processing
Parent terms: is a sno(s)RNA 3'-end processing; is a box H/ACA sno(s)RNA processing
Aspect: biological process
Evidence codes: IBA biological aspect of ancestor

Genes annotated directly (1):
- dkc1 (dyskeratosis congenita 1, dyskerin): involved in, IBA
